microRNA set: guanyl-nucleotide exchange factor adaptor activity (GO:0005091)
Species: Rattus norvegicus
Database: miEAA, GO Annotations indirect mature

microRNAs (1):
rno-miR-19b-3p
